# MT3

Organism: Homo sapiens
Source: miEAA, NPInter mature

microRNAs (39):
hsa-miR-1226-3p, hsa-miR-1271-5p, hsa-miR-140-3p, hsa-miR-148a-3p, hsa-miR-181b-5p, hsa-miR-181d-5p, hsa-miR-188-3p, hsa-miR-1909-3p, hsa-miR-1910-5p, hsa-miR-1914-3p, hsa-miR-197-3p, hsa-miR-214-3p, hsa-miR-22-3p, hsa-miR-221-3p, hsa-miR-26b-3p, hsa-miR-3179, hsa-miR-3202, hsa-miR-324-3p, hsa-miR-342-3p, hsa-miR-412-3p, hsa-miR-4270, hsa-miR-4271, hsa-miR-4291, hsa-miR-449b-3p, hsa-miR-450b-3p,
hsa-miR-507, hsa-miR-509-3p, hsa-miR-526b-3p, hsa-miR-557, hsa-miR-596, hsa-miR-619-3p, hsa-miR-646, hsa-miR-658, hsa-miR-761, hsa-miR-764, hsa-miR-922, hsa-miR-937-3p, hsa-miR-942-5p, hsa-miR-96-3p
